Congenital Hip Dislocation
Rattus norvegicus, Rat Genome Database disease ontology annotations

Congenital dislocation of the hip generally includes subluxation of the femoral head, acetabular dysplasia, and complete dislocation of the femoral head from the true acetabulum. This condition occurs in approximately 1 in 1000 live births and is more common in females than in males.

Identifier: DOID:9005560
Synonyms: CDH; congenital dislocation of hip; congenital dysplasia of the hip; congenital hip displacement; congenital hip dysplasia; congenital hip dysplasia, nonsyndromic
Parent terms: is a Musculoskeletal Abnormalities
Child terms with annotated genes: 3MC syndrome 2 (3); developmental dysplasia of the hip (101); CODAS syndrome (1); Beukes hip dysplasia (1)
Evidence codes: ISO sequence orthology

Genes annotated directly (8):
- Ankrd11 (ankyrin repeat domain 11): ISO from ClinVar
- Cbs (cystathionine beta synthase): ISO from ClinVar PMID:10363126
- Col4a2 (collagen type IV alpha 2 chain): ISO from ClinVar PMID:22209247
- Col5a1 (collagen type V alpha 1 chain): ISO from ClinVar PMID:25741868
- Col6a2 (collagen type VI alpha 2 chain): ISO from ClinVar PMID:11381124
- Ltbp1 (latent transforming growth factor beta binding protein 1): ISO from ClinVar PMID:25741868
- Ryr1 (ryanodine receptor 1): ISO from ClinVar PMID:18813041
- Trpm3 (transient receptor potential cation channel, subfamily M, member 3): ISO from ClinVar PMID:25741868

Further genes annotated to more specific terms (104):
Ass1, Col12a1, Snap25, Coasy, Med12, Lrp1, Pik3ca, Slc35a2, Spg11, Afg2a, Nthl1, Pycr1, Masp1, Scaf1, Scn11a, Dync1h1, Zic2, Scn4a, Cit, Col6a1, Actl6a, Cldn5, Trappc4, Chrnb2, Rpl13,
Nsd1, Chd2, Piezo2, Mylk, Slc26a2, Rhag, Adamts2, Zc4h2, Wdr44, Ptdss1, Serpina1, Smarcal1, Prmt9, Gdf5, Colec11, Eftud2, Diaph1, Dsp, C1h19orf12, Ogdhl, Shank3, Kmt2e, Col2a1, Ifih1, Col11a1,
Fas, Sall1, Cacna1a, Braf, Chmp2b, Col3a1, Trim33, Usp9x, Nrxn3, Adnp, Bptf, Cacna1c, Map2k1, Afg3l2, Lama2, Adar, Cyp11b3, Ubr5, Fa2h, Sptan1, Ufsp2, Acta2, Lztr1, Col9a3, Flcn,
Map2k2, Cdk13, Trpv4, Fra10ac1, Polr3b, Fbn1, Mvk, Alpl, Ptpn11, Emc1, Tnxb, Hnrnpu, Fbn2, Phip, Med13l, Pde6a, Vps13a, Son, Sbds, Zfp469, Col1a1, Lonp1, Tnfrsf13b, Mfap5, Gabrg2,
Puf60, Zbtb47, Atp1a3, Ctcf
